# fewer seam cells WBPhenotype:0001923

Organism: Caenorhabditis elegans
Source: WormEnrichr library RNAi Phenotypes WormBase 2018
Set type: genes associated with a phenotype

Genes (17):
kin-20, lin-28, egl-18, lin-42, sys-1, lin-41, cdc-42, wrm-1, F02E9.1, lit-1, dsh-2, hbl-1, mom-4, ykt-6, ect-2, him-1, dsh-1
